Organism: Sus scrofa
Source: Gene Ontology annotations
Aspect: biological process
Evidence codes: IEA electronic annotation; ISS sequence or structural similarity

Genes annotated directly (1):
- ANXA1 (annexin A1): involved in, IEA; ISS

GO term: positive regulation of T-helper 1 cell differentiation
Any process that activates or increases the frequency, rate or extent of T-helper 1 cell differentiation.
Identifier: GO:0045627
Synonyms: up regulation of T-helper 1 cell differentiation; up-regulation of T-helper 1 cell differentiation; upregulation of T-helper 1 cell differentiation
Parent terms: is a positive regulation of immune effector process; is a positive regulation of T-helper cell differentiation; is a regulation of T-helper 1 cell differentiation
Regulates: positively regulates T-helper 1 cell differentiation
